Organism: Xenopus tropicalis
Source: Alliance of Genome Resources disease annotations
Evidence codes: IEA electronic annotation

Associated genes (2):
- cdc42 (cell division cycle 42): implicated via orthology, IEA based on CDC42 (Hsa)
- tnfrsf1a (TNF receptor superfamily member 1A): implicated via orthology, IEA based on TNFRSF1A (Hsa)

Further genes annotated to more specific terms (5):
mxi1, pdgfb, col1a1, vegfb, vegfa

Disease: fibrosarcoma
A connective tissue cancer that has material basis in fibrous connective tissue and characterized by the presence of immature proliferating fibroblasts or undifferentiated anaplastic spindle cells in a storiform pattern.
Identifier: DOID:3355
Synonyms: fibrocytic tumor; fibrosarcoma of soft tissue; fibrosarcomas
Parent terms: is a sarcoma; is a connective tissue cancer; is a Fibrous Tissue Neoplasms
Child terms with annotated genes: dermatofibrosarcoma protuberans (2); neurofibrosarcoma (3)
